Relations of Homo sapiens F13B in MSigDB transcription factor motif sets, through Pathway Commons

F13B has its expression controlled by HMGA1; HNF1A; HNF4A.